Gene set: Mechanosensory inputs influence pharyngeal activity via ivermectin sensitivity genes. WP1765
Species: Caenorhabditis elegans
Database: WormEnrichr library WikiPathways 2018
Set type: genes taking part in a curated pathway

Genes (10):
avr-14, avr-15, eat-18, eat-2, eat-4, egl-30, goa-1, lev-10, unc-25, unc-7
